Organism: Homo sapiens
Source: Harmonizome dataset DISEASES Text-mining Gene-Disease Association Evidence Scores
Set type: disease
Association: gene-disease associations from automated text-mining of biomedical literature
Measurement: association by text-mining

Genes (110):
- PAX3 (paired box 3)
- PAX7 (paired box 7)
- FOXO1 (forkhead box O1)
- MYOG (myogenin)
- MYOD1 (myogenic differentiation 1)
- RHD (Rh blood group D antigen)
- EWSR1 (EWS RNA binding protein 1)
- FAM193B (family with sequence similarity 193 member B)
- ALKBH6 (alkB homolog 6, nucleotide demethylase)
- MB (myoglobin)
- MYCN (MYCN proto-oncogene, bHLH transcription factor)
- FLI1 (Fli-1 proto-oncogene, ETS transcription factor)
- LRFN3 (leucine rich repeat and fibronectin type III domain containing 3)
- FGFR4 (fibroblast growth factor receptor 4)
- IGHG4 (immunoglobulin heavy constant gamma 4 (G4m marker))
- MDM2 (MDM2 proto-oncogene)
- IGF1R (insulin like growth factor 1 receptor)
- WT1 (WT1 transcription factor)
- ARHGEF25 (Rho guanine nucleotide exchange factor 25)
- MYF6 (myogenic factor 6)
- BMP8A (bone morphogenetic protein 8a)
- DNAJA4 (DnaJ heat shock protein family (Hsp40) member A4)
- MYF5 (myogenic factor 5)
- NCAM1 (neural cell adhesion molecule 1)
- ALX3 (ALX homeobox 3)
- FOXP2 (forkhead box P2)
- ESD (esterase D)
- ENO2 (enolase 2)
- CDK4 (cyclin dependent kinase 4)
- FLII (FLII actin remodeling protein)
- CHRNG (cholinergic receptor nicotinic gamma subunit)
- INHA (inhibin subunit alpha)
- IRX1 (iroquois homeobox 1)
- PRKCI (protein kinase C iota)
- IGHG1 (immunoglobulin heavy constant gamma 1 (G1m marker))
- OS9 (OS9 endoplasmic reticulum lectin)
- CBX3 (chromobox 3)
- HES6 (hes family bHLH transcription factor 6)
- GLI1 (GLI family zinc finger 1)
- IRX3 (iroquois homeobox 3)
- TACC1 (transforming acidic coiled-coil containing protein 1)
- ALPI (alkaline phosphatase, intestinal)
- CD99 (CD99 molecule (Xg blood group))
- PAX2 (paired box 2)
- SS18 (SS18 subunit of BAF chromatin remodeling complex)
- BMF (Bcl2 modifying factor)
- XAGE1B (X antigen family member 1B)
- MAX (MYC associated transcriptional regulator X)
- WNT6 (Wnt family member 6)
- NCOA1 (nuclear receptor coactivator 1)
- GPC5 (glypican 5)
- GREM1 (gremlin 1, DAN family BMP antagonist)
- NAB2 (NGFI-A binding protein 2)
- AKT1 (AKT serine/threonine kinase 1)
- LRP1B (LDL receptor related protein 1B)
- CHRND (cholinergic receptor nicotinic delta subunit)
- TSN (translin)
- RB1 (RB transcriptional corepressor 1)
- SHD (Src homology 2 domain containing transforming protein D)
- TFAP2B (transcription factor AP-2 beta)
- DDX1 (DEAD-box helicase 1)
- TP53 (tumor protein p53)
- PARD6A (par-6 family cell polarity regulator alpha)
- P4HTM (prolyl 4-hydroxylase, transmembrane)
- TACC3 (transforming acidic coiled-coil containing protein 3)
- PTPRC (protein tyrosine phosphatase receptor type C)
- ILK (integrin linked kinase)
- LGALS4 (galectin 4)
- HEY1 (hes related family bHLH transcription factor with YRPW motif 1)
- MLANA (melan-A)
- CCN3 (cellular communication network factor 3)
- PRDX4 (peroxiredoxin 4)
- MIR19A (microRNA 19a)
- SUV39H1 (SUV39H1 histone lysine methyltransferase)
- MTOR (mechanistic target of rapamycin kinase)
- PDGFRA (platelet derived growth factor receptor alpha)
- CPT1A (carnitine palmitoyltransferase 1A)
- SKP2 (S-phase kinase associated protein 2)
- OSCAR (osteoclast associated Ig-like receptor)
- PAX5 (paired box 5)
- SYP (synaptophysin)
- ETV1 (ETS variant transcription factor 1)
- TYROBP (transmembrane immune signaling adaptor TYROBP)
- TP53INP1 (tumor protein p53 inducible nuclear protein 1)
- CYCS (cytochrome c, somatic)
- SRMS (src-related kinase lacking C-terminal regulatory tyrosine and N-terminal myristylation sites)
- KCNA5 (potassium voltage-gated channel subfamily A member 5)
- EIF4EBP1 (eukaryotic translation initiation factor 4E binding protein 1)
- YAP1 (Yes1 associated transcriptional regulator)
- ITM2A (integral membrane protein 2A)
- TNNI3 (troponin I3, cardiac type)
- ENDOG (endonuclease G)
- MIR203A (microRNA 203a)
- SSX1 (SSX family member 1)
- POPDC1 (popeye domain cAMP effector 1)
- DDIT3 (DNA damage inducible transcript 3)
- EZH2 (enhancer of zeste 2 polycomb repressive complex 2 subunit)
- EPHB4 (EPH receptor B4)
- TIE1 (tyrosine kinase with immunoglobulin like and EGF like domains 1)
- WNT2 (Wnt family member 2)
- NOCT (nocturnin)
- SIX1 (SIX homeobox 1)
- DAXX (death domain associated protein)
- FUS (FUS DNA/RNA binding protein)
- SKP1 (S-phase kinase associated protein 1)
- GATA6 (GATA binding protein 6)
- HES5 (hes family bHLH transcription factor 5)
- BIN1 (bridging integrator 1)
- EFNB2 (ephrin B2)
- SMUG1 (single-strand-selective monofunctional uracil-DNA glycosylase 1)

Set: alveolar rhabdomyosarcoma
A rapidly growing malignant mesenchymal neoplasm. It is characterized by the presence of round cells with myoblastic differentiation and a fibrovascular stroma resembling an alveolar growth pattern. The tumor usually presents in the extremities.. Alveolar (Experimental Factor Ontology, EFO_0000248)
